# ZNF718 (zinc finger protein 718)

Organism: Homo sapiens
Source: ChEA3, ARCHS4 co-expression library
Content: the 300 genes whose expression follows the factor's most closely across public RNA-seq samples

Co-expressed genes (300):
NFE2L1, CHMP4B, BAG6, SDF4, GNB1, PAIP2, PRKCSH, U2AF2, MINK1, HELLS, GRINA, CAPNS1, GNB2, TMEM259, MOGS, SRP9, UPF1, LAMP1, SCAMP1, PRKACA, HMGB1, GANAB, DVL1, ERF, ZC3H7B,
HDLBP, YKT6, INPPL1, RAB5C, ARHGDIA, SBF1, TAOK2, ZNF141, KIF1C, CENPB, NUCB1, SCAF1, PRRC2A, ZNF826P, PRPF19, ARFGAP1, TLE5, P4HB, SSBP2, RO60, SNRNP70, PPP1R12C, EIF4E, TRAPPC2, LRRC59,
NANOG, SEC61A1, ATN1, PLEKHM2, INTS1, CDC42BPB, CD81, RRBP1, NELFB, RAB35, APH1A, MMS22L, DNAJC5, KDM5C, MAP7D1, ATXN7L3, NACC1, LASP1, SKI, SLC39A7, CLUH, CIC, ATP1A1, ZNF738, MLLT1,
SUPT6H, CARM1, ZNF876P, ISY1-RAB43, ACTN4, PLXNB2, OGFR, TFE3, IRAK1, HNRNPL, CHPF2, ERGIC1, ZMIZ2, CSNK1G2, ZNF626, PCNX3, DNM2, MYO1C, F2RL3, ZNF891, SZRD1, MGAT4B, ZNF850, MAP2K2, FBRS,
EIF4G1, SEPTIN9, ACADVL, FAM168B, ZDHHC8, ACIN1, NIBAN2, ANKRD52, TRAF7, HNRNPUL2, ZNF43, BTBD2, SUMO2, DNAJB2, HNRNPUL1, SBNO2, SLC12A4, EHBP1L1, HDGF, LENG8, TPTEP1, AKT1, TBC1D9B, CLPTM1, ANAPC2,
REXO1, PNPLA6, ARHGEF11, ARHGEF2, SLC4A2, LRP10, CENPK, MRPL42, UBE2M, NCOR2, ZNF865, HNRNPUL2-BSCL2, GSK3A, PRIM2, PPP6R1, SCRIB, PTPN23, MYH9, MPRIP, PKN1, DAB2IP, PSMD3, TMEM63B, SMG5, ZNF598,
CBX5, FAM120A, TMSB15A, SH3BP5L, SH3GL1, ANXA11, PARGP1, PTPA, MAFK, RPS6KA4, FLII, MAP4, SF1, CTDNEP1, NOP9, ARF3, RAD23B, HIRA, GIPC1, TIMP2, RNF187, CLSTN1, ATP6V0C, TMEM214, BEND2,
TLK1, EEF2, PPP1R9B, SLC38A10, KLF16, ZNF273, GIT1, ZNF675, CLCN7, LMF2, DLST, GNA11, GNAI2, SIRPA, ANXA6, CEP170B, RPL3P2, AP3D1, MAPKAPK2, CASP8AP2, INO80E, ESRRA, PGAP6, PIP5K1C, BARD1,
PKM, VARS1, DAZAP1, CDC42EP1, KIAA2013, CSNK1D, SRRM2, HDAC2, ZBTB7B, TPD52L2, RAPGEF1, PCLAF, ZNF677, AKT1S1, CNOT12, CANT1, TNIP1, PBX2, ZNF732, METTL21EP, PLOD1, ZNF100, PITPNM1, UBE2V2, ZDHHC5,
NDST1, TRIM8, TMEM209, NBDY, GPR107, APP, BLTP2, INF2, ABL1, LONP1, SLC16A3, GLB1L3, TEX9, ZNF542P, HAUS1, B4GALT5, DVL3, ZBTB8B, ZNF518A, ZNF260, UBE2Z, MXD4, CAPN15, SUZ12P1, DMAC2L,
NPLOC4, ZNF195, ADD1, FKBP10, SCYL1, WHAMMP3, PLCB3, MED12L, IGF2R, LINC00674, GCN1, MORF4L1, DUS1L, ZNF814, B4GALT2, MEF2D, SND1, REPIN1, TRIM59, AGPAT3, ATP2A2, SART1, NBL1, ZNF724, MAPK8IP3,
TMEM184B, ZNF787, KHNYN, ZNF708, RANGAP1, MSH2, AP2A1, PPIL3, CLPTM1L, VRK1, GAA, WNK3, ZNF713, EIF3B, MLLT6, ZNF512B, WHAMMP2, ZFP42, YWHAG, DYNLL2, SORBS3, H2AZ1, ZNF768, ZNF271P, TRIM28
